# cellular response to glucose starvation (GO:0042149)

Organism: Homo sapiens
Source: miEAA, GO Annotations indirect mature

microRNAs (1006):
hsa-miR-136-5p, hsa-miR-6764-3p, hsa-miR-3159, hsa-miR-127-5p, hsa-miR-5194, hsa-let-7g-5p, hsa-let-7a-5p, hsa-miR-4432, hsa-miR-142-5p, hsa-miR-18a-3p, hsa-miR-124-5p, hsa-miR-4457, hsa-miR-376b-3p, hsa-miR-3622b-3p, hsa-miR-548j-3p, hsa-miR-299-3p, hsa-miR-5699-3p, hsa-miR-640, hsa-miR-579-3p, hsa-miR-569, hsa-miR-6806-3p, hsa-miR-494-3p, hsa-miR-6751-5p, hsa-miR-3689a-5p, hsa-miR-200a-3p,
hsa-miR-16-2-3p, hsa-miR-323b-3p, hsa-miR-4252, hsa-miR-1304-3p, hsa-miR-367-3p, hsa-miR-30a-5p, hsa-miR-6888-3p, hsa-miR-4316, hsa-miR-4781-3p, hsa-miR-1228-3p, hsa-miR-302c-5p, hsa-miR-3169, hsa-miR-4738-3p, hsa-miR-5583-5p, hsa-miR-6083, hsa-miR-8073, hsa-miR-206, hsa-miR-7153-5p, hsa-miR-6778-3p, hsa-miR-3680-3p, hsa-miR-23c, hsa-miR-557, hsa-miR-1972, hsa-miR-6833-3p, hsa-miR-4276,
hsa-miR-221-5p, hsa-miR-548ba, hsa-miR-3910, hsa-miR-297, hsa-miR-518c-5p, hsa-miR-490-3p, hsa-miR-1257, hsa-miR-6858-3p, hsa-miR-1250-3p, hsa-miR-4273, hsa-miR-4714-3p, hsa-miR-7114-3p, hsa-miR-6509-3p, hsa-miR-665, hsa-miR-1229-3p, hsa-miR-130a-3p, hsa-miR-148a-5p, hsa-miR-4795-5p, hsa-miR-145-5p, hsa-miR-6512-3p, hsa-let-7f-2-3p, hsa-miR-4477a, hsa-miR-6870-5p, hsa-miR-181b-5p, hsa-miR-4699-3p,
hsa-miR-6878-3p, hsa-miR-4474-3p, hsa-miR-758-5p, hsa-miR-4289, hsa-miR-8079, hsa-miR-495-5p, hsa-miR-4722-3p, hsa-miR-7111-3p, hsa-miR-525-5p, hsa-miR-93-5p, hsa-miR-4747-3p, hsa-miR-651-3p, hsa-miR-196a-3p, hsa-miR-934, hsa-miR-543, hsa-miR-3529-3p, hsa-miR-500a-5p, hsa-miR-4458, hsa-miR-875-3p, hsa-miR-7110-3p, hsa-miR-4635, hsa-miR-4748, hsa-miR-4719, hsa-miR-539-5p, hsa-miR-7158-3p,
hsa-miR-502-3p, hsa-miR-185-5p, hsa-miR-373-3p, hsa-miR-5193, hsa-miR-3689d, hsa-miR-3978, hsa-miR-4761-5p, hsa-miR-6771-3p, hsa-miR-1225-3p, hsa-miR-4474-5p, hsa-miR-520c-5p, hsa-miR-3688-3p, hsa-miR-4795-3p, hsa-miR-548ag, hsa-miR-4790-3p, hsa-miR-216b-5p, hsa-miR-1294, hsa-miR-522-5p, hsa-miR-193b-5p, hsa-miR-4689, hsa-miR-19b-3p, hsa-miR-200c-3p, hsa-miR-384, hsa-miR-6752-5p, hsa-miR-1180-5p,
hsa-miR-3942-5p, hsa-miR-5197-5p, hsa-miR-1206, hsa-miR-6791-3p, hsa-miR-585-5p, hsa-miR-5698, hsa-miR-4533, hsa-miR-4317, hsa-miR-6771-5p, hsa-miR-4739, hsa-miR-30b-5p, hsa-miR-221-3p, hsa-miR-6858-5p, hsa-miR-501-3p, hsa-miR-5092, hsa-miR-4999-3p, hsa-miR-4684-5p, hsa-miR-20a-5p, hsa-miR-671-3p, hsa-miR-3149, hsa-miR-4455, hsa-miR-448, hsa-miR-375-3p, hsa-miR-4775, hsa-miR-589-5p,
hsa-miR-6074, hsa-miR-1321, hsa-miR-204-5p, hsa-miR-6750-3p, hsa-miR-4773, hsa-miR-150-5p, hsa-miR-1298-5p, hsa-miR-6831-5p, hsa-miR-3137, hsa-miR-6747-3p, hsa-miR-3908, hsa-miR-6796-5p, hsa-miR-6799-3p, hsa-miR-106b-3p, hsa-miR-1305, hsa-miR-100-5p, hsa-miR-4641, hsa-miR-29c-3p, hsa-miR-2053, hsa-miR-301a-3p, hsa-miR-4720-3p, hsa-miR-337-3p, hsa-miR-5191, hsa-miR-6793-5p, hsa-miR-3942-3p,
hsa-miR-5692a, hsa-miR-126-3p, hsa-miR-4510, hsa-miR-374b-5p, hsa-miR-3689f, hsa-miR-6759-5p, hsa-miR-183-5p, hsa-miR-5683, hsa-miR-548s, hsa-miR-518e-5p, hsa-miR-3684, hsa-miR-3912-5p, hsa-miR-4723-5p, hsa-miR-4707-3p, hsa-miR-4632-5p, hsa-miR-2117, hsa-miR-495-3p, hsa-miR-4701-3p, hsa-miR-4731-5p, hsa-miR-203a-3p, hsa-miR-6835-5p, hsa-miR-542-3p, hsa-miR-148b-3p, hsa-miR-6856-3p, hsa-miR-101-3p,
hsa-miR-4714-5p, hsa-miR-548aq-3p, hsa-miR-1291, hsa-miR-655-3p, hsa-miR-4632-3p, hsa-miR-4651, hsa-miR-4743-3p, hsa-miR-3186-5p, hsa-miR-466, hsa-miR-4712-3p, hsa-miR-4271, hsa-miR-513b-3p, hsa-miR-2113, hsa-miR-6505-5p, hsa-miR-4468, hsa-miR-6849-3p, hsa-miR-3065-5p, hsa-let-7c-5p, hsa-miR-3143, hsa-miR-7156-5p, hsa-miR-5696, hsa-miR-186-5p, hsa-miR-548ah-5p, hsa-miR-377-3p, hsa-miR-552-5p,
hsa-miR-1297, hsa-miR-6513-3p, hsa-miR-6737-3p, hsa-miR-323a-3p, hsa-miR-154-5p, hsa-miR-3144-5p, hsa-miR-3182, hsa-miR-520a-3p, hsa-miR-483-3p, hsa-miR-3617-3p, hsa-miR-28-5p, hsa-miR-19a-3p, hsa-miR-106a-5p, hsa-miR-5589-3p, hsa-miR-548m, hsa-miR-3927-3p, hsa-miR-6842-5p, hsa-miR-133b, hsa-miR-196b-5p, hsa-miR-5585-5p, hsa-miR-597-5p, hsa-miR-3529-5p, hsa-miR-30c-5p, hsa-miR-4778-3p, hsa-miR-6810-5p,
hsa-miR-5584-3p, hsa-let-7i-5p, hsa-miR-4657, hsa-miR-577, hsa-miR-6733-5p, hsa-miR-92b-3p, hsa-miR-6821-3p, hsa-miR-520d-5p, hsa-miR-487a-3p, hsa-miR-1299, hsa-miR-124-3p, hsa-miR-892b, hsa-miR-4772-3p, hsa-miR-5580-3p, hsa-miR-4272, hsa-miR-548az-5p, hsa-miR-302a-3p, hsa-miR-5093, hsa-miR-1537-3p, hsa-miR-335-5p, hsa-miR-6783-5p, hsa-miR-5702, hsa-miR-425-3p, hsa-miR-4677-5p, hsa-miR-3612,
hsa-miR-4421, hsa-miR-1-5p, hsa-miR-146a-5p, hsa-miR-3202, hsa-miR-4716-3p, hsa-miR-3188, hsa-miR-649, hsa-miR-302b-3p, hsa-miR-21-3p, hsa-miR-4643, hsa-miR-6127, hsa-miR-3613-5p, hsa-miR-4296, hsa-miR-766-5p, hsa-miR-6501-3p, hsa-miR-627-3p, hsa-miR-664a-5p, hsa-miR-6893-5p, hsa-miR-5100, hsa-miR-4307, hsa-miR-6809-5p, hsa-miR-4716-5p, hsa-miR-6829-3p, hsa-miR-17-3p, hsa-miR-22-5p,
hsa-miR-27a-3p, hsa-miR-5196-5p, hsa-miR-5587-5p, hsa-miR-3928-3p, hsa-miR-6754-3p, hsa-miR-324-5p, hsa-miR-6853-3p, hsa-miR-7852-3p, hsa-miR-6780b-5p, hsa-miR-379-5p, hsa-miR-3190-5p, hsa-miR-6760-5p, hsa-miR-129-5p, hsa-miR-4519, hsa-miR-548h-3p, hsa-miR-6798-5p, hsa-miR-644a, hsa-miR-382-3p, hsa-miR-6792-5p, hsa-miR-3173-3p, hsa-miR-548as-3p, hsa-miR-8076, hsa-miR-5590-3p, hsa-miR-6804-5p, hsa-miR-622,
hsa-miR-23a-5p, hsa-miR-5196-3p, hsa-miR-379-3p, hsa-miR-93-3p, hsa-miR-7843-5p, hsa-miR-490-5p, hsa-miR-526b-5p, hsa-miR-15b-5p, hsa-miR-5192, hsa-miR-3166, hsa-miR-330-5p, hsa-miR-3915, hsa-miR-4516, hsa-miR-6079, hsa-miR-520b-3p, hsa-miR-4495, hsa-miR-30b-3p, hsa-miR-106a-3p, hsa-miR-3689b-5p, hsa-miR-374a-5p, hsa-miR-6868-3p, hsa-miR-107, hsa-miR-3667-3p, hsa-miR-377-5p, hsa-miR-340-5p,
hsa-miR-6799-5p, hsa-miR-6124, hsa-miR-670-5p, hsa-miR-3163, hsa-miR-4638-3p, hsa-miR-508-5p, hsa-miR-4789-3p, hsa-miR-675-3p, hsa-miR-6736-5p, hsa-miR-888-5p, hsa-miR-621, hsa-miR-5003-3p, hsa-miR-6845-3p, hsa-miR-4464, hsa-miR-4650-5p, hsa-miR-183-3p, hsa-miR-4524b-5p, hsa-miR-518d-5p, hsa-miR-7150, hsa-miR-4644, hsa-miR-3920, hsa-miR-6720-5p, hsa-miR-1185-1-3p, hsa-let-7f-5p, hsa-miR-202-5p,
hsa-miR-582-5p, hsa-miR-6808-3p, hsa-miR-4753-5p, hsa-miR-126-5p, hsa-miR-5087, hsa-miR-5003-5p, hsa-miR-3666, hsa-miR-4715-3p, hsa-miR-4517, hsa-miR-125b-1-3p, hsa-miR-1224-5p, hsa-miR-664b-3p, hsa-miR-4472, hsa-miR-6510-5p, hsa-miR-519a-3p, hsa-miR-761, hsa-miR-5001-3p, hsa-miR-499b-5p, hsa-miR-6739-5p, hsa-miR-4692, hsa-miR-636, hsa-miR-412-3p, hsa-miR-122b-3p, hsa-miR-4744, hsa-miR-6843-3p,
hsa-miR-6794-5p, hsa-miR-6735-3p, hsa-miR-6514-3p, hsa-miR-132-3p, hsa-miR-1470, hsa-miR-6818-3p, hsa-miR-548x-3p, hsa-miR-576-3p, hsa-miR-137-3p, hsa-miR-4698, hsa-miR-1288-3p, hsa-miR-3194-5p, hsa-miR-4763-3p, hsa-miR-4736, hsa-miR-3924, hsa-miR-4526, hsa-miR-18a-5p, hsa-miR-568, hsa-miR-4528, hsa-miR-146b-5p, hsa-miR-1296-5p, hsa-miR-34a-3p, hsa-miR-6832-3p, hsa-miR-567, hsa-miR-374c-5p,
hsa-miR-5587-3p, hsa-miR-372-3p, hsa-miR-3680-5p, hsa-miR-6130, hsa-miR-106b-5p, hsa-miR-8063, hsa-miR-5580-5p, hsa-miR-1207-5p, hsa-miR-766-3p, hsa-miR-3668, hsa-miR-3609, hsa-miR-3613-3p, hsa-miR-5011-5p, hsa-miR-5047, hsa-miR-498-5p, hsa-miR-6741-3p, hsa-miR-624-3p, hsa-miR-3191-5p, hsa-miR-423-5p, hsa-miR-6768-5p, hsa-miR-6769b-3p, hsa-miR-4436b-5p, hsa-miR-548ay-3p, hsa-miR-519b-3p, hsa-miR-300,
hsa-miR-633, hsa-miR-4525, hsa-miR-520e-3p, hsa-miR-6832-5p, hsa-miR-7973, hsa-miR-4729, hsa-miR-503-5p, hsa-miR-545-3p, hsa-miR-4762-5p, hsa-miR-6775-3p, hsa-miR-570-5p, hsa-miR-4665-5p, hsa-miR-3128, hsa-miR-1185-2-3p, hsa-miR-1827, hsa-miR-217-5p, hsa-miR-3617-5p, hsa-miR-4777-5p, hsa-miR-1245b-3p, hsa-miR-10b-5p, hsa-miR-6844, hsa-miR-4443, hsa-miR-1914-3p, hsa-miR-3605-5p, hsa-miR-1825,
hsa-miR-765, hsa-miR-499a-5p, hsa-miR-548z, hsa-miR-4793-3p, hsa-miR-595, hsa-miR-197-3p, hsa-miR-1267, hsa-miR-4764-5p, hsa-miR-511-3p, hsa-miR-6811-3p, hsa-miR-92a-2-5p, hsa-miR-219a-1-3p, hsa-miR-625-5p, hsa-miR-520a-5p, hsa-miR-3714, hsa-miR-548ai, hsa-miR-570-3p, hsa-miR-548bb-3p, hsa-miR-3646, hsa-miR-663a, hsa-miR-497-5p, hsa-miR-548aj-3p, hsa-miR-6822-3p, hsa-miR-208b-3p, hsa-miR-193b-3p,
hsa-miR-4447, hsa-miR-6069, hsa-miR-1244, hsa-miR-6893-3p, hsa-miR-196b-3p, hsa-miR-8060, hsa-miR-891a-3p, hsa-miR-4266, hsa-miR-3185, hsa-miR-30e-5p, hsa-miR-590-3p, hsa-miR-423-3p, hsa-miR-26a-5p, hsa-miR-330-3p, hsa-miR-4732-3p, hsa-miR-130b-3p, hsa-miR-4804-3p, hsa-miR-7847-3p, hsa-miR-1245a, hsa-miR-195-3p, hsa-miR-4723-3p, hsa-miR-770-5p, hsa-miR-6756-3p, hsa-miR-6731-5p, hsa-miR-505-5p,
hsa-miR-3616-5p, hsa-miR-6838-5p, hsa-miR-7111-5p, hsa-miR-767-5p, hsa-miR-342-3p, hsa-miR-17-5p, hsa-miR-4783-3p, hsa-miR-615-3p, hsa-miR-4762-3p, hsa-miR-326, hsa-miR-6809-3p, hsa-miR-33a-5p, hsa-miR-6848-3p, hsa-miR-4699-5p, hsa-miR-34a-5p, hsa-miR-6502-3p, hsa-miR-1246, hsa-miR-6841-3p, hsa-miR-223-3p, hsa-miR-6752-3p, hsa-miR-4670-3p, hsa-miR-449a, hsa-miR-516b-5p, hsa-miR-6738-5p, hsa-miR-506-3p,
hsa-miR-548aa, hsa-miR-3152-3p, hsa-miR-6077, hsa-miR-219b-3p, hsa-miR-5190, hsa-miR-4666b, hsa-miR-8071, hsa-miR-587, hsa-miR-4436b-3p, hsa-miR-1184, hsa-miR-7108-3p, hsa-miR-150-3p, hsa-miR-181d-5p, hsa-miR-548p, hsa-miR-4771, hsa-miR-22-3p, hsa-miR-3651, hsa-miR-668-3p, hsa-miR-1976, hsa-miR-8068, hsa-miR-548au-3p, hsa-miR-7157-3p, hsa-miR-454-3p, hsa-miR-15b-3p, hsa-miR-6869-5p,
hsa-miR-214-5p, hsa-miR-873-3p, hsa-miR-138-5p, hsa-miR-16-5p, hsa-miR-7977, hsa-miR-4499, hsa-miR-4509, hsa-miR-4529-5p, hsa-miR-411-3p, hsa-miR-4503, hsa-miR-6779-3p, hsa-miR-4322, hsa-miR-6833-5p, hsa-let-7e-5p, hsa-miR-199a-5p, hsa-miR-1284, hsa-miR-526b-3p, hsa-miR-3127-3p, hsa-miR-3654, hsa-miR-548t-3p, hsa-miR-6824-3p, hsa-miR-1910-5p, hsa-miR-6894-5p, hsa-miR-496, hsa-miR-520d-3p,
hsa-miR-3622a-3p, hsa-miR-450b-5p, hsa-miR-620, hsa-miR-6749-3p, hsa-miR-6803-5p, hsa-miR-3660, hsa-miR-335-3p, hsa-miR-3689e, hsa-miR-6511a-5p, hsa-miR-199b-5p, hsa-miR-4452, hsa-miR-2116-5p, hsa-miR-4672, hsa-miR-3663-5p, hsa-miR-6890-3p, hsa-miR-4330, hsa-miR-4291, hsa-miR-3678-3p, hsa-miR-6722-3p, hsa-miR-9-5p, hsa-miR-1262, hsa-miR-4306, hsa-miR-7703, hsa-miR-4650-3p, hsa-miR-6507-3p,
hsa-miR-31-5p, hsa-miR-6734-3p, hsa-miR-641, hsa-miR-149-3p, hsa-miR-507, hsa-miR-33a-3p, hsa-miR-20b-5p, hsa-miR-4747-5p, hsa-miR-6736-3p, hsa-miR-4328, hsa-miR-3183, hsa-miR-5697, hsa-miR-100-3p, hsa-let-7b-5p, hsa-miR-4638-5p, hsa-miR-519d-3p, hsa-miR-6732-5p, hsa-miR-1283, hsa-miR-3664-5p, hsa-miR-8084, hsa-miR-619-5p, hsa-miR-608, hsa-miR-4482-5p, hsa-miR-6766-5p, hsa-miR-877-5p,
hsa-miR-6873-5p, hsa-miR-301b-3p, hsa-miR-1247-3p, hsa-miR-367-5p, hsa-miR-7157-5p, hsa-miR-141-3p, hsa-miR-6756-5p, hsa-miR-6891-5p, hsa-miR-4514, hsa-miR-613, hsa-miR-1-3p, hsa-miR-4695-5p, hsa-miR-6879-5p, hsa-miR-605-5p, hsa-miR-6735-5p, hsa-miR-520g-3p, hsa-miR-148b-5p, hsa-miR-5195-3p, hsa-miR-1237-3p, hsa-miR-3148, hsa-miR-143-5p, hsa-miR-125a-3p, hsa-miR-7154-3p, hsa-miR-4652-5p, hsa-miR-513b-5p,
hsa-miR-5579-5p, hsa-miR-578, hsa-miR-320a-3p, hsa-miR-3922-5p, hsa-miR-6830-5p, hsa-miR-590-5p, hsa-miR-218-5p, hsa-miR-4731-3p, hsa-miR-26b-3p, hsa-miR-4779, hsa-miR-6814-5p, hsa-miR-1264, hsa-miR-3928-5p, hsa-miR-6504-3p, hsa-miR-6883-5p, hsa-miR-218-2-3p, hsa-miR-4524a-5p, hsa-miR-888-3p, hsa-miR-192-5p, hsa-miR-638, hsa-miR-7154-5p, hsa-miR-3652, hsa-miR-30a-3p, hsa-miR-302d-3p, hsa-miR-6721-5p,
hsa-miR-3674, hsa-miR-4284, hsa-miR-4531, hsa-miR-3658, hsa-miR-153-5p, hsa-miR-2110, hsa-miR-4709-3p, hsa-miR-6515-5p, hsa-miR-3135a, hsa-miR-548t-5p, hsa-miR-125a-5p, hsa-miR-4500, hsa-miR-3927-5p, hsa-miR-556-3p, hsa-miR-485-5p, hsa-miR-3685, hsa-miR-370-3p, hsa-miR-4310, hsa-miR-5787, hsa-miR-519b-5p, hsa-miR-5582-3p, hsa-miR-584-5p, hsa-miR-6874-3p, hsa-miR-6808-5p, hsa-miR-24-3p,
hsa-miR-660-5p, hsa-miR-6133, hsa-miR-4281, hsa-miR-4659b-3p, hsa-miR-524-5p, hsa-miR-4491, hsa-miR-615-5p, hsa-miR-4265, hsa-miR-23b-5p, hsa-miR-510-3p, hsa-miR-520h, hsa-miR-937-5p, hsa-miR-449b-5p, hsa-miR-514a-5p, hsa-miR-219a-2-3p, hsa-miR-581, hsa-miR-874-3p, hsa-miR-659-3p, hsa-miR-1285-3p, hsa-miR-4659a-3p, hsa-miR-548e-5p, hsa-miR-29c-5p, hsa-miR-5688, hsa-miR-6817-3p, hsa-miR-5008-3p,
hsa-miR-760, hsa-miR-205-3p, hsa-miR-182-5p, hsa-miR-128-3p, hsa-miR-2278, hsa-miR-519a-5p, hsa-miR-6504-5p, hsa-miR-5583-3p, hsa-miR-8085, hsa-miR-208a-3p, hsa-miR-29b-2-5p, hsa-miR-519c-5p, hsa-miR-592, hsa-miR-125b-5p, hsa-miR-5589-5p, hsa-miR-548c-3p, hsa-miR-4636, hsa-miR-130a-5p, hsa-miR-23b-3p, hsa-miR-3657, hsa-miR-548ac, hsa-miR-491-3p, hsa-miR-561-3p, hsa-miR-202-3p, hsa-miR-5690,
hsa-miR-3121-3p, hsa-miR-502-5p, hsa-miR-660-3p, hsa-miR-3688-5p, hsa-miR-1270, hsa-miR-483-5p, hsa-miR-6825-5p, hsa-miR-1909-3p, hsa-miR-26b-5p, hsa-miR-4295, hsa-miR-103a-3p, hsa-miR-98-5p, hsa-miR-1296-3p, hsa-miR-190a-3p, hsa-miR-488-5p, hsa-miR-30d-5p, hsa-miR-1233-5p, hsa-miR-4761-3p, hsa-miR-3973, hsa-miR-593-3p, hsa-miR-6128, hsa-miR-155-5p, hsa-miR-561-5p, hsa-miR-363-3p, hsa-miR-4794,
hsa-miR-4676-5p, hsa-miR-125b-2-3p, hsa-miR-1243, hsa-miR-6866-5p, hsa-miR-6082, hsa-miR-3925-5p, hsa-miR-4465, hsa-miR-380-3p, hsa-miR-194-5p, hsa-miR-214-3p, hsa-miR-3662, hsa-miR-152-3p, hsa-miR-4703-5p, hsa-miR-607, hsa-miR-203b-3p, hsa-miR-548at-5p, hsa-miR-575, hsa-miR-1205, hsa-miR-942-5p, hsa-miR-3129-3p, hsa-miR-99a-5p, hsa-miR-6815-3p, hsa-miR-2467-3p, hsa-miR-28-3p, hsa-miR-7976,
hsa-miR-216a-5p, hsa-miR-4633-5p, hsa-miR-101-5p, hsa-miR-1301-3p, hsa-miR-1307-3p, hsa-miR-6847-5p, hsa-miR-215-5p, hsa-miR-3619-5p, hsa-miR-4753-3p, hsa-miR-1303, hsa-miR-149-5p, hsa-miR-6516-3p, hsa-miR-92a-1-5p, hsa-miR-6131, hsa-miR-4430, hsa-miR-1260b, hsa-miR-1273h-3p, hsa-miR-154-3p, hsa-miR-646, hsa-miR-4796-3p, hsa-miR-6882-5p, hsa-miR-3165, hsa-miR-32-5p, hsa-miR-21-5p, hsa-miR-4505,
hsa-miR-1248, hsa-miR-92a-3p, hsa-miR-487b-3p, hsa-miR-429, hsa-miR-5089-5p, hsa-miR-3616-3p, hsa-miR-1255b-2-3p, hsa-miR-34c-5p, hsa-miR-650, hsa-miR-6851-5p, hsa-miR-331-3p, hsa-miR-4286, hsa-miR-6806-5p, hsa-miR-25-3p, hsa-miR-520c-3p, hsa-miR-29a-5p, hsa-miR-625-3p, hsa-miR-548ap-3p, hsa-miR-3158-5p, hsa-miR-8077, hsa-miR-6727-3p, hsa-miR-5682, hsa-miR-519c-3p, hsa-miR-518f-5p, hsa-let-7d-5p,
hsa-miR-5703, hsa-miR-6873-3p, hsa-miR-4725-5p, hsa-miR-6506-5p, hsa-miR-4728-5p, hsa-miR-5700, hsa-miR-1275, hsa-miR-491-5p, hsa-miR-6837-3p, hsa-miR-6778-5p, hsa-miR-4669, hsa-miR-3192-3p, hsa-miR-223-5p, hsa-miR-4451, hsa-miR-1915-5p, hsa-miR-29a-3p, hsa-miR-6801-5p, hsa-miR-29b-3p, hsa-miR-548am-3p, hsa-miR-518c-3p, hsa-miR-6871-3p, hsa-miR-940, hsa-miR-4725-3p, hsa-miR-6800-5p, hsa-miR-652-3p,
hsa-miR-6773-3p, hsa-miR-2392, hsa-miR-211-5p, hsa-miR-4257, hsa-miR-1271-5p, hsa-miR-181c-5p, hsa-miR-744-5p, hsa-miR-6836-3p, hsa-miR-222-3p, hsa-miR-26a-1-3p, hsa-miR-302e, hsa-miR-6790-3p, hsa-miR-6875-3p, hsa-miR-411-5p, hsa-miR-195-5p, hsa-miR-6895-3p, hsa-miR-155-3p, hsa-miR-6748-5p, hsa-miR-127-3p, hsa-miR-302c-3p, hsa-miR-548d-3p, hsa-miR-424-5p, hsa-miR-5591-3p, hsa-miR-146b-3p, hsa-miR-6797-5p,
hsa-miR-6876-5p, hsa-miR-133a-3p, hsa-miR-606, hsa-miR-4766-3p, hsa-miR-431-5p, hsa-miR-23a-3p, hsa-miR-484, hsa-miR-200b-3p, hsa-miR-550a-5p, hsa-miR-643, hsa-miR-6868-5p, hsa-miR-6129, hsa-miR-548ae-3p, hsa-miR-3173-5p, hsa-miR-6880-5p, hsa-miR-6842-3p, hsa-miR-151a-5p, hsa-miR-647, hsa-miR-193a-3p, hsa-miR-1249-5p, hsa-miR-4768-5p, hsa-miR-4697-3p, hsa-miR-7110-5p, hsa-miR-511-5p, hsa-miR-526a-5p,
hsa-miR-8057, hsa-miR-7844-5p, hsa-miR-1226-3p, hsa-miR-4433b-5p, hsa-miR-339-5p, hsa-miR-4444, hsa-miR-4786-5p, hsa-miR-4786-3p, hsa-miR-181a-5p, hsa-miR-573, hsa-miR-27b-3p, hsa-miR-3064-5p, hsa-miR-3926, hsa-miR-6785-5p, hsa-miR-4801, hsa-miR-4434, hsa-miR-548ah-3p, hsa-miR-320c, hsa-miR-3168, hsa-miR-6828-5p, hsa-miR-3187-3p, hsa-miR-1179, hsa-miR-3130-5p, hsa-miR-96-5p, hsa-miR-3191-3p,
hsa-miR-935, hsa-miR-3690, hsa-miR-8070, hsa-miR-493-3p, hsa-miR-5010-5p, hsa-miR-4279, hsa-miR-4667-3p, hsa-miR-451b, hsa-miR-15a-5p, hsa-miR-8087, hsa-miR-671-5p, hsa-miR-1910-3p, hsa-miR-148a-3p, hsa-miR-409-3p, hsa-miR-6884-3p, hsa-miR-194-3p, hsa-miR-4682, hsa-miR-3190-3p, hsa-miR-612, hsa-miR-523-5p, hsa-miR-4275, hsa-miR-504-5p, hsa-miR-3153, hsa-miR-548at-3p, hsa-miR-5693,
hsa-miR-4756-5p, hsa-miR-548av-3p, hsa-miR-922, hsa-miR-1279, hsa-miR-4476, hsa-miR-4660
